germline nuclear positioning variant WBPhenotype:0001952
Caenorhabditis elegans, WormEnrichr library RNAi Phenotypes WormBase 2018

Set type: genes associated with a phenotype

Genes (273):
itr-1, vha-17, rab-5, sec-12, nhr-112, nhr-23, spin-2, stt-3, atp-4, R186.3, D2005.1, rab-11.1, tba-1, mdt-19, hsp-1, air-1, cct-6, rab-11.2, Y57G7A.5, rps-12, gfat-1, rpc-2, nssp-34, ttr-14, copb-2,
agef-1, mfsd-13.2, clec-208, cyk-3, hmgs-1, gars-1, tbg-1, acs-1, dyn-1, F48G7.7, algn-2, srpa-68, cct-8, C36A4.4, rplp-0, ribo-1, copd-1, cct-7, Y41E3.1, syx-5, sec-23, pqn-80, paa-1, perm-5, pnk-1,
Y54G2A.15, lin-45, ima-3, rpsa-1, ral-1, dlc-1, puf-3, cyb-2.1, K10F12.6, unc-45, clec-207, hel-1, eif-2gamma, Y54H5A.2, rps-18, F48G7.5, vha-10, vps-45, snr-1, T02H6.3, rmd-1, oma-1, rho-1, Y32G9B.1, smgl-1,
rrsr-1, sqt-1, cars-1, pgm-3, ostd-1, knl-2, mrg-1, rps-11, eif-1, teg-4, etc-1, ostb-1, act-4, let-765, txdc-9, eif-3.D, mrpl-47, cct-1, unc-32, E02H9.3, rps-28, lpd-7, act-3, mam-4, pigb-1,
aps-1, vha-19, zmp-2, cyk-7, pap-1, lmn-1, ints-4, fdps-1, ykt-6, R186.8, rog-1, kars-1, sca-1, C56A3.8, nmy-2, C37C3.2, sec-24.2, eif-2Bdelta, rpl-21, rps-17, trd-1, dhc-1, hrpr-1, abcf-1, kdp-1,
T02H6.11, ani-2, cap-1, let-502, etr-1, fem-3, eef-2, rga-3, C14C11.4, glp-4, nmt-1, cct-5, mdt-17, T01C3.11, aps-3, mcm-6, act-5, hst-1, eef-1G, hsp-90, ran-2, gld-1, rhgf-3, osgn-1, egg-6,
snx-14, apc-2, vha-1, mdt-15, noah-2, unc-37, C05C8.7, act-2, cyb-1, noca-1, hmgr-1, vha-9, cct-2, egg-4, atln-1, rars-1, ndab-2, atad-3, erm-1, dvc-1, pop-1, gld-2, gna-2, arp-11, perm-1,
cdc-26, hcp-3, eif-3.E, ccf-1, F21D5.7, dad-1, adr-1, ZK686.3, cbd-1, nars-1, let-754, evl-20, aco-2, cyb-3, tln-1, arf-1, C47G2.3, sec-61.A, eif-3.B, thoc-2, fasn-1, rps-13, fars-1, ifet-1, F38A1.8,
snr-4, plk-1, ZC247.1, iff-1, egg-5, rpl-36, ifg-1, ZC376.8, vtip-1, Y51A2A.4, vha-12, act-1, sec-24.1, fbxa-215, mek-2, gei-4, ect-2, let-526, sar-1, cyb-2.2, nkb-1, exos-9, F35C5.3, dgtr-1, apb-1,
T11G6.5, gap-2, nud-1, cgh-1, tpxl-1, orai-1, csn-6, cogc-4, C49A9.9, Y51H7C.41, C11E4.6, tba-2, utp-14, tat-5, gfat-2, tag-335, dut-1, cyk-4, pab-1, let-767, arf-5, cogc-2, tkr-3, tba-4, puf-11,
F22G12.3, rps-29, sly-1, F48G7.8, vha-8, syf-1, chs-2, gld-3, snr-6, rab-8, wee-1.3, szy-4, fos-1, gbf-1, pcf-11, chc-1, mpk-1, T04A8.7, rpl-7, pes-8, egl-45, ptr-2, vha-13
